Organism: Danio rerio
Source: FishEnrichr library GO Molecular Function 2018
Set type: genes annotated to a Gene Ontology molecular function

Genes (13):
ppp1r11, arpp19b, ppp1r14ba, ensab, ppp1r2, ppp1r14aa, ensaa, arpp19a, ppp1r8a, ppp1r14c, ppp1r14bb, ppp1r8b, ppp1r14ab

Set: protein phosphatase inhibitor activity (GO:0004864)
